Organism: Homo sapiens
Source: MSigDB C2, Enrichment Map gene sets

Genes (8):
- SLPI (secretory leukocyte peptidase inhibitor)
- CXCL8 (C-X-C motif chemokine ligand 8)
- CELA2B (chymotrypsin like elastase 2B)
- GRN (granulin precursor)
- ELANE (elastase, neutrophil expressed)
- CELA3B (chymotrypsin like elastase 3B)
- CELA2A (chymotrypsin like elastase 2A)
- CELA1 (chymotrypsin like elastase 1)

Pathway: BIOCARTA_PEPI_PATHWAY
